Gene set: il17rb
Organism: Homo sapiens
Source: Harmonizome dataset GeneRIF Biological Term Annotations
Set type: biological term
Association: gene-biological term associations from literature-supported statements describing functions of genes
Measurement: association by literature curation
interleukin 17 receptor B. The protein encoded by this gene is a cytokine receptor. This receptor specifically binds to IL17B and IL17E, but does not bind to IL17 and IL17C. This receptor has been shown to mediate the activation of NF-kappaB and the production of IL8 induced by IL17E. The expression of the rat counterpart of this gene was found to be significantly up-regulated during intestinal inflammation, which suggested the immunoregulatory activity of this receptor. [provided by RefSeq, Jul 2008] (NCBI Entrez Gene Database, 55540)

Genes (6):
DAZAP2, IL17B, IL17RA, IL17RB, IL25, SMURF2
